Organism: Mus musculus (genes given as human orthologs)
Source: ChEA3, literature ChIP-seq library
Content: genes bound by the factor in one published ChIP-seq study

Putative targets (1320):
A1BG, A4GALT, AAK1, ABCA4, ABCA7, ABCC3, ABHD12, ABL1, ABLIM1, ABR, ABTB3, ACACA, ACAD8, ACADM, ACAP2, ACOXL, ACSL5, ACTB, ACTN1, ACTN4, ACVR2A, ADAM12, ADAM19, ADAMDEC1, ADAMTS18,
ADAMTS19, ADAMTS2, ADAMTS3, ADAMTS5, ADAMTSL1, ADAMTSL3, ADCY2, ADCY5, ADD3, ADGRA1, ADGRD1, ADGRG1, ADGRG2, ADH1A, ADH4, ADH7, ADIPOR2, AEBP1, AFAP1, AFAP1L2, AFF1, AFF3, AGTR2, AHNAK, AK2,
AK5, AKAP13, AKAP7, ALCAM, ALG14, AMOTL2, AMPD3, ANGEL1, ANGPT4, ANGPTL4, ANK3, ANKFN1, ANKRD28, ANKRD44, ANKRD50, ANKRD55, ANO1, ANO2, ANO6, ANPEP, ANTXR1, ANTXR2, ANXA11, ANXA2, ANXA3,
ANXA5, AP3B1, AP3S2, APBB2, APCDD1, APPBP2, APTX, AR, ARAP3, ARFGAP3, ARG1, ARHGAP18, ARHGAP20, ARHGAP28, ARHGAP31, ARHGEF10L, ARHGEF17, ARHGEF3, ARID1B, ARID2, ARMC2, ARSG, ART3, ASAP1, ASGR2,
ASIC2, ATG4C, ATG7, ATP12A, ATP2B1, ATP2B4, ATP6V0C, ATP8A1, ATP8B1, AUTS2, B3GALT1, B3GAT1, B3GLCT, B4GALT5, BABAM2, BACE2, BAHCC1, BAIAP2L1, BANP, BARX2, BBC3, BBOX1, BCAR3, BCAS3, BCL2,
BCL6, BCL7B, BCL9, BFSP1, BICC1, BLNK, BMF, BMP2K, BMP4, BMP7, BMPER, BNC2, BPIFC, BST2, BTBD10, BTBD3, BTG1, BUD31, C1QTNF3, C1QTNF7, CABIN1, CACNA1D, CACNA2D1, CACNA2D2, CACNA2D3,
CALD1, CALML4, CAMK1G, CAMK2D, CAP2, CAPN13, CAPN5, CAPN8, CARD10, CARD11, CASP7, CASP8, CASR, CASZ1, CAV2, CBX2, CCDC42, CCDC63, CCDC68, CCDC69, CCDC80, CCDC83, CCNI, CD180, CD320,
CD82, CD83, CD86, CDC14A, CDC7, CDCP2, CDH11, CDH12, CDH13, CDH5, CDK14, CDKAL1, CDKN1A, CDKN2AIP, CDKN2B, CDKN3, CDON, CDRT4, CELF2, CEP112, CEP120, CERS1, CERT1, CGNL1, CHMP1A,
CHRM3, CHST11, CHST9, CLDN10, CLDN14, CLDN23, CLEC14A, CLIC4, CLMN, CLPX, CLSTN1, CLXN, CMKLR1, CNGB3, CNN3, CNR1, CNTN2, CNTNAP1, COL15A1, COL23A1, COL26A1, COL3A1, COL4A2, COL4A4, COL4A6,
COL6A1, COL6A2, COL6A3, COL6A5, COL8A1, COL8A2, COLEC10, COLGALT2, COMMD10, COPS8, CORO2B, COX6C, CPLX2, CPQ, CPSF6, CPXM2, CREB1, CREBL2, CRMP1, CRTC3, CRYL1, CSF2RA, CSF3, CSMD1, CSNK1G2,
CTDSPL, CTLA4, CTR9, CTTNBP2NL, CTU1, CUBN, CUX1, CXCL12, CXCL9, CYP1B1, CYP27A1, CYTH3, DACT2, DAP, DAPK1, DCDC2, DCLK1, DCN, DCUN1D4, DDAH1, DDHD1, DDO, DENND2A, DENND4C, DEPTOR,
DGKD, DGUOK, DHCR24, DHRS7, DHX16, DHX40, DLC1, DLGAP1, DMGDH, DNAH11, DNAJC11, DNAJC15, DNER, DNM3, DNM3OS, DOCK7, DPF3, DPP6, DPYSL3, DRC11, DRC2, DRD3, DSCAM, DST, DUSP23,
DUSP26, DYM, DYNC1I1, DYNLRB2, DYRK2, E2F3, ECE1, ECM2, EDA2R, EDN1, EDNRA, EDNRB, EEIG2, EFCAB3, EGFL6, EGFLAM, EGFR, EGR2, EGR3, EIF2S2, EIF3L, ELL, ELL2, ELMO1, ELN,
ELP3, EMB, EMCN, EMILIN2, EML1, EML4, ENAH, ENG, ENO1, ENPP2, ENPP6, EPB41L2, EPC1, EPM2A, EPRS1, ERC1, ERLIN2, ERMP1, ESR1, ETFB, EVL, EXOC4, EYA2, F11R, F2R,
F3, FABP9, FAHD2A, FAIM, FAIM2, FAM117B, FAM3B, FAP, FARP1, FBLN2, FBN2, FBXL7, FBXO32, FBXO7, FBXW7, FBXW8, FCER1G, FCGRT, FEZ2, FGD4, FGF2, FGF9, FHIT, FHL2, FLNB,
FLRT2, FLVCR2, FMNL1, FMNL2, FMOD, FN1, FNBP1, FNDC1, FNDC3A, FNDC3B, FNTB, FOS, FOSL2, FOXB1, FOXJ3, FOXK1, FOXO1, FOXP1, FRG1, FRMD4B, FRZB, FSTL1, FSTL4, FXN, FXYD6,
FYN, FZD8, GAB2, GADD45A, GAL3ST4, GALM, GALNT11, GALNT15, GALNT16, GALNT17, GALNT18, GALNT7, GAS2, GAS5, GAS6, GAS7, GATA1, GATAD2B, GATD1, GBE1, GCLC, GDF10, GDF5, GEMIN5, GFOD1,
GFRA1, GGT5, GK2, GLCCI1, GLCE, GLI2, GLI3, GLIS1, GLIS3, GLRB, GNA14, GNE, GNG2, GNPNAT1, GOT1, GPD2, GPHN, GPM6B, GPR149, GPR156, GPR157, GPR22, GPR39, GPR83, GPRC5C,
GPRC5D, GPRIN3, GPX3, GPX4, GRAMD1B, GRAMD2B, GREB1, GREM2, GRIA4, GRIK4, GRK3, GSE1, GSX1, GTF2IRD2, GUCA2B, GUCY2GP, GULP1, GXYLT2, GYPC, H2AC21, H2AZ1, HAND2, HBEGF, HDAC4, HDAC7,
HDAC8, HDHD5, HEMK2, HERC1, HES1, HEXIM1, HHAT, HIBADH, HIF1A, HIVEP1, HIVEP2, HMBOX1, HMCN2, HMGCL, HMGCLL1, HMGN3, HNF4A, HNRNPA3, HNRNPLL, HOMER1, HOXC6, HOXD8, HPGD, HRH1, HS3ST3A1,
HS3ST5, HSD11B2, HSF2, HSPA12B, HTR2A, HTRA1, HUNK, ID2, ID3, ID4, IFNAR2, IFNK, IFT122, IGF1, IGF2R, IGFBP3, IGFBP7, IGSF10, IGSF3, IGSF8, IKBKB, IKZF2, IL12B, IL17D, IL17RA,
IL17RD, IL1R1, IL1R2, IL33, IL6ST, ILF3, IMMP2L, IMP4, INHBB, INTS6L, INTU, IPO13, IPO5, IQSEC3, IRAG1, IRAK2, IRF4, IRF8, ISLR, ISOC1, ITFG2, ITGA2, ITGA9, ITGB1, ITGB3,
ITGB5, ITM2C, ITPR1, JAG1, JAK2, JARID2, JAZF1, JPH4, KALRN, KANK1, KAT2B, KAT6B, KATNAL1, KCNA1, KCNE4, KCNG4, KCNH2, KCNK2, KCNMA1, KCNMB1, KCNQ5, KCNT2, KCTD3, KCTD4, KDM2A,
KDM7A, KDR, KIAA1217, KIF3B, KIF5C, KIFAP3, KIFC3, KIRREL3, KLC1, KLF10, KLF2, KLF3, KLHL26, KLKB1, KPNA2, KRAS, KRR1, KRT78, KRT8, KRT86, KSR1, KSR2, LAMA4, LAMA5, LAPTM4A,
LAPTM4B, LARGE1, LAX1, LBH, LCLAT1, LDB2, LEF1, LEMD1, LEP, LEPR, LGR6, LHFPL2, LIFR, LIMA1, LIMD1, LIMS1, LITAF, LMNTD1, LMOD3, LNX1, LONP2, LONRF1, LOXL2, LPP, LRCH1,
LRCH3, LRFN2, LRIG1, LRIG3, LRP1, LRP4, LRPPRC, LRRC17, LRRC49, LRRC52, LRRC61, LRTM1, LSM14A, LSM4, LTBP1, LTO1, LUM, LUZP1, LY6G6E, LY86, LYN, LYPLAL1, LYST, MAF, MAGI1,
MAMDC2, MAML2, MAML3, MAP2K4, MAP2K6, MAP3K5, MAP3K7, MAPKAPK2, MARK1, MARK2, MAST4, MASTL, MBD3L2, MBNL1, MBNL2, MBP, MC2R, MCTP2, MCU, MDFIC, ME3, MED12L, MED13L, MED24, MED4,
MEF2C, MEGF11, MEGF9, MEIS1, METTL2A, MEX3C, MFGE8, MFN1, MGAT5, MGMT, MICAL2, MICAL3, MICALL1, MITF, MLPH, MMD, MMP19, MORN3, MOXD1, MPDZ, MPPED1, MR1, MRC2, MRPL19, MRPL22,
MRPL33, MRPS18A, MRPS22, MRTFA, MTA1, MTHFD1L, MTNR1B, MTSS1, MUSK, MYCBPAP, MYF6, MYH10, MYH13, MYH9, MYO16, MYO1E, MYO3A, MYO5B, MYO5C, MYO6, MYOCD, MYOF, MYOT, MYRIP, MYT1L,
NAGLU, NARS1, NAV1, NAV3, NBEA, NCOA2, NCOA7, NCOR2, NDUFS2, NECTIN3, NEDD4L, NEGR1, NEK10, NEK7, NEK9, NELL1, NEXMIF, NFATC2, NFE2L2, NFIL3, NFKB1, NFKBIA, NHEJ1, NHS, NIBAN1,
NID2, NKD2, NLN, NLRP3, NME1, NME8, NMUR2, NOG, NPAS2, NPLOC4, NR2F6, NR3C1, NRAP, NRG1, NRIP1, NRXN3, NSMCE1, NT5C1B, NT5M, NTF3, NTM, NTN1, NUAK1, NUDT7, NUP210,
NVL, NXN, NXPH3, OAF, ODF1, OFCC1, OGA, OGN, OLFML1, OLFML2A, ONECUT3, OPA3, OPCML, OTOS, OXTR, P2RX4, P2RY14, P3H2, PABPC1, PADI1, PADI2, PAG1, PAK2, PALLD, PALM2AKAP2,
PALS2, PAN3, PANK2, PANK3, PAPPA2, PAPSS1, PARD3, PARP16, PARP8, PARVA, PATJ, PAWR, PBX1, PCCA, PCNX1, PCNX2, PCOLCE2, PCP4L1, PCSK5, PDCD1LG2, PDE10A, PDE11A, PDE3A, PDE4D, PDE7B,
PDE8B, PDK4, PDZRN3, PELI2, PEX26, PFKFB3, PGF, PGGHG, PGM5, PGR, PGRMC2, PHACTR1, PHC2, PHF21B, PHLPP1, PI15, PIGP, PIK3CB, PISD, PITPNB, PITRM1, PITX2, PJA2, PKIG, PKN1,
PKNOX2, PLA2G6, PLAC8, PLCE1, PLCL1, PLD1, PLEKHA2, PLEKHA5, PLEKHA7, PLEKHA8, PLEKHG1, PLEKHG3, PLEKHH2, PLIN2, PLSCR1, PLSCR4, PLXNC1, PMCH, PMEPA1, PNOC, POLR2E, POLR3B, PON1, POPDC3, POSTN,
PPCDC, PPFIBP1, PPIB, PPM1H, PPP1R12A, PPP1R12B, PPP1R2, PPP1R21, PPP1R3C, PPP2R5A, PPP2R5C, PRDM1, PRDM2, PRELP, PREP, PREX2, PRF1, PRICKLE1, PRIMA1, PRKAG2, PRKAR2A, PRKAR2B, PRKCA, PRKCB, PRKCE,
PRKCZ, PRKD1, PRKD3, PRLR, PROK2, PROM1, PRPF6, PRPS2, PRRG1, PRRX1, PRSS23, PSD2, PSEN2, PSMA1, PSMD7, PTBP1, PTBP2, PTGES, PTGFR, PTGFRN, PTK2B, PTK7, PTOV1, PTPN1, PTPN14,
PTPN22, PTPRD, PTPRF, PTPRG, PTPRM, PTPRS, PTPRU, PWWP2B, PXK, PXYLP1, QPCT, QTGAL, RAB2A, RAB30, RAB31, RAB43, RAB6B, RABEP1, RABGEF1, RAD51B, RAI1, RAI2, RALGPS2, RALY, RAMP2,
RAP1GAP, RAP1GAP2, RAP2B, RAPGEF4, RARA, RARB, RASA3, RASEF, RASGEF1B, RASGRF1, RASSF3, RASSF8, RB1, RBBP8, RBM25, RBMS1, RBMS3, RBP2, RBPJ, RBPMS, RCAN2, RCN1, RECK, RERE, RET,
RFC5, RFTN1, RFX3, RGL1, RGMA, RGS3, RGS6, RHBDD1, RHOB, RHOBTB1, RMND5B, RNASE11, RNF144A, RNF144B, RNF182, RNF7, ROBO2, ROCK2, ROR1, ROR2, RORA, RPH3AL, RPS23, RPS27L, RPS3,
RPS6KA3, RRAS2, RS1, RSAD2, RSPO1, RSPO3, RTN4, RUSC2, RXFP1, RXFP2, RYR2, RYR3, S1PR3, SALL1, SAMD4A, SASH1, SC5D, SCAF11, SCARA5, SCARB1, SCARB2, SCGB1A1, SCML4, SCNN1B, SCUBE1,
SCYL1, SCYL3, SDK1, SEC13, SEC24B, SEC24D, SELENOK, SEMA3C, SEMA3F, SEMA5A, SEMA6A, SENP6, SERBP1, SERPINE2, SERTAD2, SETBP1, SF3B1, SFRP1, SFTPB, SFXN1, SGIP1, SGK1, SGMS1, SH3BGRL, SH3BP4,
SH3BP5, SH3GL1, SH3GL2, SH3PXD2A, SHPRH, SIPA1L1, SIPA1L3, SKAP2, SLC12A8, SLC13A4, SLC16A10, SLC16A2, SLC22A1, SLC24A3, SLC25A12, SLC25A13, SLC25A26, SLC25A30, SLC25A33, SLC25A42, SLC26A7, SLC27A2, SLC27A6, SLC28A3, SLC29A1,
SLC30A5, SLC31A1, SLC33A1, SLC35C1, SLC35F1, SLC35F3, SLC35G1, SLC38A1, SLC38A12, SLC44A1, SLC44A3, SLC45A1, SLC6A2, SLC7A1, SLC7A10, SLC7A11, SLC7A14, SLC7A8, SLC8A1, SLC9A8, SLCO2A1, SLCO2B1, SLCO5A1, SMAD1, SMAD5,
SMAD7, SMARCA2, SMARCA4, SMARCD3, SMCO4, SMG6, SMOC1, SMOC2, SMOX, SMPD3, SMTN, SMYD3, SNAPC3, SNCAIP, SNED1, SNN, SNX24, SNX3, SORCS2, SOX11, SOX5, SPAG7, SPN, SPOCK1, SPON1,
SPOP, SPRED1, SPRED2, SPRY2, SPSB1, SPTLC1, SPTY2D1, SREBF1, SRGAP1, SRGAP2, SRGN, SRP9, SS18, SSBP1, SSH1, SSR3, ST3GAL1, ST3GAL3, ST3GAL5, STAC2, STAG1, STAMBPL1, STARD13, STAT3, STAT5B,
STC1, STEAP3, STK24, STK3, STK35, STK39, STXBP6, SUCLG2, SULF2, SVIL, SYNDIG1L, SYNE1, SYNJ2, SYNPO, SYT1, SYT6, SYTL2, SYTL5, TAB2, TACC1, TACC2, TACR1, TAGAP, TANC1, TARS1,
TBC1D22A, TBC1D4, TBCE, TBL1X, TBX3, TCEAL9, TCF12, TCF21, TCF23, TCF4, TCF7L2, TCOF1, TEAD1, TEAD2, TEC, TECTA, TEF, TENM2, TENM4, TENT4B, TFAM, TG, TGFA, TGFB2, TGFBR3,
TGM6, THADA, THBD, THBS2, THBS4, THOC2, THRB, THSD4, TIAM2, TIMP3, TIPE3, TLE3, TLE4, TLL1, TLN2, TM4SF5, TM9SF2, TMCC3, TMCO4, TMEM106B, TMEM144, TMEM174, TMEM50B, TMEM86A, TMOD1,
TMPRSS2, TMT1A, TMTC2, TNFSF10, TNFSF15, TNIP3, TNKS2, TNR, TNS1, TNS3, TOB1, TOM1L2, TOMM40L, TOP1, TOP2B, TP63, TPST1, TRAF3IP2, TRAM2, TRERF1, TRIM32, TRIM52, TRIP4, TRPC7, TRPS1,
TSGA13, TSHZ2, TSPAN3, TSPYL1, TTC14, TTC27, TTF2, TTLL2, TUBA1C, TUSC1, TUT7, TWIST2, TWSG1, TXLNB, TYW1, UBB, UBE2V1, UBE4B, UBL3, UBTD2, UBXN2A, UGP2, UGT1A10, ULK4, UROC1,
USP1, USP24, USP36, USP7, UST, UTRN, UTS2, UVRAG, VCL, VCPIP1, VLDLR, VPS13B, VPS37B, VTCN1, WDR81, WHRN, WNT9B, WSCD2, WT1, WWP2, XDH, XPNPEP1, XPR1, YBX3, YPEL2,
ZBP1, ZBTB20, ZBTB40, ZBTB7C, ZC3H7B, ZC3HC1, ZCCHC10, ZDHHC1, ZEB2, ZFAND3, ZFHX3, ZFP36L1, ZFPM1, ZMAT4, ZMYND8, ZNF496, ZNRF1, ZNRF2, ZP1, ZSWIM2

Experiment (factor, PMID, method, cell type, species): ESR1 22446102 CHIPSEQ UTERI MOUSE
